Organism: Schizosaccharomyces pombe
Source: Gene Ontology annotations
Aspect: molecular function
Evidence codes: IEA electronic annotation

Genes annotated directly (1):
- gpi14 (pig-M family mannosyltransferase): enables, IEA

GO term: alpha-1,4-mannosyltransferase activity
Catalysis of the transfer of a mannose residue to an oligosaccharide, forming an alpha-(1->4) linkage.
Identifier: GO:0051751
Parent terms: is a mannosyltransferase activity
Child terms with annotated genes: dol-P-Man:GlcN-acyl-PI alpha-1,4-mannosyltransferase activity (1)
